Organism: Danio rerio
Source: Gene Ontology annotations
Aspect: molecular function
Evidence codes: IBA biological aspect of ancestor

Genes annotated directly (1):
- p2ry6: enables, IBA

GO term: G protein-coupled UDP receptor activity
Combining with a nucleotide and transmitting the signal to a heterotrimeric G-protein complex to initiate a change in cell activity, activated by UDP.
Identifier: GO:0045029
Parent terms: is a G protein-coupled pyrimidinergic nucleotide receptor activity
